# B3GALT5

Organism: Homo sapiens
Source: miEAA, miRTarBase mature

microRNAs (76):
hsa-miR-10b-3p hsa-miR-1200 hsa-miR-1251-3p hsa-miR-1273h-5p hsa-miR-1297 hsa-miR-141-5p hsa-miR-149-3p hsa-miR-2115-5p hsa-miR-2116-5p hsa-miR-22-5p hsa-miR-2681-5p hsa-miR-26a-5p hsa-miR-26b-5p hsa-miR-3074-5p hsa-miR-30b-3p hsa-miR-3120-5p hsa-miR-329-3p hsa-miR-362-3p hsa-miR-3659 hsa-miR-3689a-3p hsa-miR-3689b-3p hsa-miR-3689c hsa-miR-376a-3p hsa-miR-376b-3p hsa-miR-378a-5p
hsa-miR-3941 hsa-miR-3977 hsa-miR-4261 hsa-miR-4267 hsa-miR-4273 hsa-miR-4324 hsa-miR-4465 hsa-miR-4540 hsa-miR-4658 hsa-miR-4677-5p hsa-miR-4682 hsa-miR-4693-3p hsa-miR-4712-3p hsa-miR-4728-5p hsa-miR-4777-3p hsa-miR-502-5p hsa-miR-5100 hsa-miR-516a-3p hsa-miR-516b-3p hsa-miR-544b hsa-miR-5697 hsa-miR-574-5p hsa-miR-593-3p hsa-miR-603 hsa-miR-622
hsa-miR-644a hsa-miR-6512-3p hsa-miR-6720-5p hsa-miR-6739-3p hsa-miR-6758-3p hsa-miR-6779-5p hsa-miR-6780a-5p hsa-miR-6783-5p hsa-miR-6785-5p hsa-miR-6789-3p hsa-miR-6790-5p hsa-miR-6799-5p hsa-miR-6818-3p hsa-miR-6825-5p hsa-miR-6871-5p hsa-miR-6883-5p hsa-miR-6885-3p hsa-miR-6888-3p hsa-miR-6895-3p hsa-miR-7106-5p hsa-miR-7152-5p hsa-miR-7156-5p hsa-miR-7162-5p hsa-miR-8064 hsa-miR-8485
hsa-miR-892c-5p
